Organism: Mus musculus
Source: miEAA, miRPathDB GO Biological process mature

microRNAs (1):
- mmu-miR-2861

microRNA set: histone H4 deacetylation
